Organism: Xenopus laevis
Source: Gene Ontology annotations
Aspect: cellular component
Evidence codes: ISS sequence or structural similarity

Genes annotated directly (2):
- borcs5.L (BLOC-1 related complex subunit 5 L homeolog): located in, ISS
- cdip1.L (cell death-inducing p53 target 1 L homeolog): located in, ISS

GO term: cytoplasmic side of lysosomal membrane
The leaflet of the lysosomal membrane that faces the cytoplasm, including any protein embedded in, attached to, or peripherally associated with it.
Identifier: GO:0098574
Synonyms: external leaflet of lysosomal membrane; external side of lysosomal membrane
Parent terms: is a cytoplasmic side of membrane; part of lysosomal membrane
